# bZIP50 binding targets

Organism: Arabidopsis thaliana
Source: Plant Cistrome DAP-seq (O'Malley et al. 2016)
Assay: DAP-seq on native, methylated leaf genomic DNA
Peaks: 3729
Target rule: peak summit from 1,000 bp upstream to 200 bp downstream of the gene start

Genes with a peak near their start (1576):
AT3G50651, Tic22-III, AT1G75280, AT2G31940, AT5G54365, AT1G79710, CPI1, PLL5, BGLU44, TIM10, MYB5, RLK, TPS3, TPS1, CIPK15, AT3G01850, RIBA2, AT5G50115, GRX480, AT5G65130, GH3.3, TIL2, AT4G01810, PSI-P, TOZ,
AT1G71180, AT2G19210, SCRL7, SPHK1, NDT2, AT5G03100, AT5G61190, AT1G71840, AT1G03743, PMDH2, ABCC5, AT4G29640, AT3G04820, AT5G40290, AT1G21680, AT5G26110, BGLU25, ORP1C, AT3G63450, AT4G27480, AT3G06320, NQR, AT5G57650, SNRK2.3, AT2G07687,
TBP1, ETR1, AT2G12462, AT2G43390, FACE2, AT1G65720, PID, ETP1, HEB1, ATB' BETA, TPK4, AT5G52220, AT5G03406, RPC14, AT3G13940, AT1G34420, AT2G44410, TRFL3, SWEETIE, AT1G63860, LDOX, AT5G49540, ISU1, AT5G64500, AT5G22560,
DWA3, AT5G18980, AT1G16870, AT5G56800, AT4G23493, PLAT2, AT4G38480, TRM34, CID6, TTL, AT1G27420, EMB2766, CKX7, AAE14, PANC, AT3G29033, AT1G19680, AT4G35670, AT2G22530, AT1G27921, AT1G76360, AT1G62420, AT1G04650, GI, KCO1,
APR2, RPL27, AT3G43250, AT1G03670, HSA32, AT1G77090, BAM4, AT2G32910, CMPG2, AT4G39240, AT5G17100, NAC032, AT4G12617, RVE1, AT2G36140, AT1G22110, AT2G41020, ATL5, AT1G26900, AT5G38790, AT1G62181, HON5, AT4G24630, AT2G41342, AT4G37480,
AT3G57570, IQD13, ATS1, CLE3, CSLA11, AT3G52060, AT1G80910, AT4G00905, RCI3, GALS3, AT5G25080, PTAC3, SRPK4, AT4G35720, AT5G24060, AT2G36261, AT3G06220, AT4G31510, AT5G48690, AT4G09150, AT2G41950, AT5G52547, ALPHA-VPE, ANTR2, AT3G23060,
AT5G46295, MIR165a, AT5G64550, ABIL1, CSLC6, APK2B, AT5G24940, GSTF8, AT2G36632, AT5G66050, AT3G12440, ECA4, AT1G17450, AT2G40400, BGLU43, AT4G12115, RMA2, AT2G29628, MGT1, AT4G08550, AT3G27884, AT4G21310, CCB3, AT4G22285, AT5G63190,
AT1G11320, AT5G20580, TOC132, MAPKKK7, CS26, AT4G33780, AT1G27050, AT5G44568, NRPD2A, AT1G20500, HUA1, AT5G44760, AT1G06360, AT1G73180, AT4G21926, DGK3, AT2G36030, AT1G51355, AT5G16140, AT5G01760, DAL1, AT4G35360, ARL, AT1G26762, AT3G42160,
SEC22, AT5G58400, PABN1, AT4G24100, UMAMIT20, AT5G43550, AT3G27831, MRL1, AT2G40600, PSB28, TAS3, REN1, AT2G01580, AT1G76800, AT3G09550, AT1G61970, EIF4A-2, AT5G42500, ERF2, AT3G52040, CP1, BLH8, AT3G61270, AT4G32295, AT4G11355,
AT4G13010, SDG14, AT2G01640, TIN1, AT5G61820, AT5G04750, PAP24, NAC006, AGL8, AT2G43240, QWRF2, AT5G46380, AT3G56140, AT4G32378, AT5G53750, AT2G21340, ABCB16, AT5G18190, XF1, AT2G46375, AT1G19960, PRA1.A3, AT5G46595, AT4G16630, BGLU4,
AT4G32440, AT5G46970, ABO6, AT4G24140, AT5G49990, AT3G29240, AT3G06750, AT1G18770, NAC089, AT1G56085, AT3G59270, IGMT5, AT5G14120, NPR3, SMO1-2, CAM3, AGC2-1, FBS1, AT3G46240, AT1G52590, AIG2L, AT3G52070, AT3G11395, MAPKKK18, ERF10,
AT1G30170, AT1G07030, AT3G27680, KCO2, EDA8, LACS7, WRKY47, RALFL32, EXO84B, GSTL1, AT3G27360, AT1G06000, AT4G22230, AT2G35310, AT4G10730, AT5G54540, RTM2, LPA1, DGK2, AT5G67010, AT3G20898, AT3G11830, AT1G44960, AT4G13530, AT5G16375,
ATS9, GMI1, CTF7, MKK8, AT1G02350, PUP10, OTP81, CYCD7;1, AT1G74140, PSY1, AtATG18a, AT4G26095, AT5G35910, SPS2F, TIR1, RH1, AT2G44800, TSF, AT2G41710, AT3G60480, HVT1, p24beta2, RAC2, AT3G14380, AT2G12461,
AT5G10340, AT1G78020, AT5G09840, AT3G49790, MS5, AT4G15010, AT4G30993, DUF6, Y14, AT1G68670, AT1G13640, AT3G13310, AT4G29260, MPK20, AT4G28703, EIF4A1, AT4G01140, AT2G37750, AT5G41060, KNAT4, ZIP6, ATAF2, HIT3, WAKL2, EMB269,
PCME, CDF3, DOGT1, IKU1, AT5G04500, LAC13, EDR2, ERF-1, AT3G10510, AT4G15620, GSTU21, CBL1, BOR4, BXL3, AT5G40660, AT1G07280, AT5G04020, AT1G44000, AT3G28040, PAE2, AT4G29200, AT5G47180, AT1G03440, UGT73B4, AT1G67855,
MBD4, AT1G14518, AT3G46170, PNC2, WNK6, IRX14-L, STY17, AT2G22610, AT2G29260, HB-7, FRS12, AT5G66790, AT5G23650, ABCC3, AT3G51980, AT2G47010, AT1G76600, AT3G27025, AT5G18790, AT1G75740, AT4G39050, THH1, RLK902, AT3G51250, AT2G21960,
UVH3, RAS1, AT3G17152, AT2G39430, LHB1B1, AT2G42365, AT1G78910, HDG3, AT5G02025, ALF4, GPP1, AT3G04650, AT2G45820, AT2G20670, PIP5K6, PSAN, AT5G14990, AT1G78995, AT5G38200, GLR1.3, AT2G34340, AT3G17950, AT5G22210, AT5G64250, ETFQO,
SRF2, AT3G57020, ABCB3, AT5G52950, BZIP53, AT2G36145, AT3G57970, AT5G54860, PSAE-1, AT3G61035, AT5G45700, AT3G01160, AT1G61200, SERAT2;1, AT4G17612, CNX3, AT1G80530, AT1G73480, AT1G23440, AT4G17540, LBD11, AT3G11110, BZIP27, AT2G25737, AT5G66270,
AT4G18920, TCH2, AT5G03980, AT4G00752, AT1G52600, AT3G48480, GAPCP-1, ASY3, AT4G02055, AT2G29770, GH3.4, FKD1, MLP165, ABCG40, UNE18, AT1G77780, AT1G59790, AT1G55525, HSI2, CYP71B3, AT1G29640, AT1G70750, AT3G63020, GLYI4, CRK27,
SULTR3;1, MAX2, AT4G23880, AT5G07870, CNX7, HFR1, AT2G42150, AT3G50850, AT3G62320, AT1G23040, AT1G03260, SSI2, AAP7, AT5G27760, CNGC3, AT1G19200, AT5G09800, AT3G15550, CYP97A3, NPY3, GLR2.2, AT2G27660, AT3G25727, AMSH1, AT5G65925,
RHD6, WRKY51, ESL1, TRFL8, TPR3, ABCC8, AtS40-3, ARI15, ACA8, MEF20, AT3G02340, VHP2;2, RABA4a, AT2G31432, AT5G51830, TSC10B, PMDH1, RAB1A, AT1G15120, CCoAOMT1, AT5G32440, AT4G08210, AT5G24480, ACD32.1, AT2G44370,
AT3G44190, AT2G33640, DES-1-LIKE, AT1G06240, AT1G48960, SEN1, AT2G14520, AT1G16500, AT4G38410, CRR3, AT1G73885, PR1, AT4G34840, AT4G19140, AT3G11100, AT4G28290, AT5G21125, GAMT1, AT5G63290, AT5G18200, AT5G64650, AT3G15548, TADA, EXO70H7, AT2G15695,
RFL1, AT4G27900, AT3G22723, AGL30, CYP705A20, WRKY46, AT2G42955, AT1G78410, AT5G01790, ATLP-1, AT4G25180, IWS1, AT2G46495, AT4G32480, RFNR2, SPY, AT5G38000, NIMIN1, AT4G26450, AT3G61750, AGL46, CPL5, SKIP6, CYCT1;2, AT1G62870,
AT2G29430, AT3G02840, PATL1, AT1G54310, AT1G49850, AT1G55590, AT3G02120, AT3G25597, AT4G00695, AT4G08330, AT3G58080, AT1G69890, AT4G17200, ZIP7, AT2G36780, AT1G05340, AGT2, PDV2, AT1G27060, AT3G28370, TET14, AT4G04315, AT2G05530, AT4G28380, CPISCA,
AT1G10020, RAB1C, AT1G60080, DiT1, ERD2, NAC076, PRR3, AT5G17073, AT4G05497, AT5G43211, AT1G50450, EXL3, AT3G63233, U3D, CYP96A5, TRFL5, AT3G28510, AT3G28330, AT4G14600, SPK1, AT1G50732, AT5G05250, AT5G14080, AT3G18350, scpl29,
CYP89A5, AT4G34180, MUR3, SESA2, HTB11, AT1G13470, WRKY54, AT2G29780, AT1G01490, AT5G46390, ASG3, MIOX1, AT3G08790, BRU6, AT5G37980, TPPG, AT2G39865, AT2G27480, OBP3, SQP1, NPR4, AT2G28480, AT1G68500, AT2G37140, AT4G23080,
AT5G07090, AT4G15955, CCR1, AT1G53400, SRS7, AT4G33625, KUP3, AT5G25070, MIR419, AT1G04420, PRR1, AT1G19880, AT2G39210, AT1G67105, THA2, AT5G37690, SWEET7, AT5G66910, AT3G63380, PRS, AT3G11780, AT4G38280, AT1G03270, HSL1, ABO3,
RPL10B, AT4G20080, HEME2, AT2G28940, AT2G39950, AT5G03830, AT5G47190, AT2G40430, FOLB2, CYP91A2, AT5G03350, AAH, AT4G03010, AT4G08967, AT5G61830, MIR158b, AT1G11480, ACA2, AT2G32150, ACR11, AT2G01023, GDPD2, AT5G22490, AT2G28625, AT2G29810,
AT2G17670, AT1G03940, AT2G25430, IDH-V, HISN5B, AT2G47890, AT3G22560, PPa2, DHAR2, AUF1, MIR420, AGC1.5, CYP72A13, BRXL4, NAC102, UGT84A2, AT3G55680, RAB28, AT4G26310, AT3G16990, AT3G28430, MRL7, PRN, FRS3, AT3G49820,
AT4G25170, SESA5, XTH9, LBD31, AT3G30160, AT2G39782, AT4G17900, AT3G10750, AT3G49970, AUG1, AT2G04395, AT5G49525, LBD20, AT5G18740, AT3G53400, AT1G12451, AT1G52325, GAPA-2, AT2G02410, AT5G13760, AT3G12430, RTFL6, AT3G11825, AT1G26665, CORI3,
AT4G14900, AT1G33820, CYP704B1, AT1G77932, AT3G05155, AT5G62820, PRR5, AT2G02870, AT3G13224, AT5G62760, AT5G18850, RIPK, AT4G14720, AT4G28790, AT4G24160, AP3, AT1G60095, SQE6, AT1G09800, ATG8G, HCF109, AT1G06030, AT1G60130, MPK3, AT3G15940,
PYL7, LACS9, GGH3, APG5, AT3G22235, AT3G16280, AT3G09540, ERF12, AT2G03740, AT5G05550, AT2G23890, MEE3, AT2G47710, NIP2, TPR1, AT4G20230, AT1G45150, PSAE-2, DMR6, AT5G58800, GATA27, AT5G54760, SAH7, AT3G61260, AT1G53025,
AT1G63290, AT3G24518, AT2G47720, GATA19, AT4G20250, AT5G51310, CLH1, AT4G19420, AT5G22450, CRK3, AT5G67020, AT1G65140, AT2G43120, COR27, SPA1, AT5G11930, bHLH071, CCP2, AT5G52430, ABCI21, GRXS13, LPA3, AT3G05937, AT3G22690, AT4G32750,
AT3G03080, HSFA3, AT1G03140, FH6, AT1G31150, AT3G25060, ABCA7, c-NAD-MDH1, AT4G11350, AT3G20555, AT2G16980, ZIGA4, AT3G18770, AT3G08780, AT5G35690, UGT73B3, AT3G12870, AT5G64480, NUDT10, EC1.2, APG8A, CPFTSY, AT5G51280, SFH12, AT1G03520,
AT4G02940, AT3G05260, AT3G62422, AT4G33980, AT1G28135, CYP76C1, AT1G79160, AT5G23640, GLR2.4, ARD3, AT3G20340, AT4G36850, AE7, emb1441, AT4G16920, HB28, AT4G31330, AT2G39870, LSU3, AT5G24580, YCF37, TBP2, GH9A1, AT3G21781, CLE27,
ACR12, AT5G25930, MAPKKK17, AT4G16745, NF-YB5, AT3G52690, AT2G46550, EM1, PBA1, AT4G01335, VIT1, SYP121, PTAC16, AT1G48750, AT3G02330, AT3G03420, AT3G03410, AT2G13272, EIF3K, AT1G80580, hemb2, LHT7, AT5G16980, JAC1, UGT73D1,
AT5G64970, AT4G24110, HST, AT4G22820, AT3G09870, AT2G37810, PSRP3/1, AT4G19550, AMY3, NIMIN-3, AT4G32380, KAI2, VAB1, AT3G52760, AT5G65120, THIC, CSP3, AT3G13223, GSTU19, AT3G60490, eIF4E3, AT2G47640, AT5G03820, AT4G16748, AT5G03400,
AT5G64980, STY8, DSPTP1, AT1G56145, AT1G03150, AT5G23890, AT5G18950, AT2G38510, U1A, AT5G35735, MFP2, AT5G09820, AT3G61755, AT5G42680, AT5G55045, BPM1, AT1G22600, AT2G39390, CER1, ALKBH2, 4CL1, AT5G23405, AT2G24550, AT5G43020, AER,
AT4G30060, AT4G26480, UGT73B5, AT4G22592, TAS1A, AT2G20360, ACX2, MAPKKK6, GolS10, MEF18, Plsp2A, STP14, PRPL28, AT2G14290, AT1G06070, AT4G00085, AT2G31945, ST2B, AGT3, ATG8E, MIR159a, AT3G54000, CYP72A15, AT2G23171, AT4G33770,
TBL22, SYP61, UGT88A1, CYP81D11, AT3G28590, AT1G72510, AT1G46554, UGT76B1, AT4G38810, AT1G34050, AT5G17750, AT3G61930, MUR1, ORG1, AT3G53940, AT1G26200, CLE42, SIB1, AT1G06860, AT5G14470, AT3G13930, AT3G18560, AT5G67220, AT1G15470, AT5G14390,
MIR416, CAT2, NPQ7, AT1G61370, AT3G46470, AT4G18820, AT4G30400, AT5G24210, AlaAT1, AT5G52960, HMGB3, A/N-InvA, GRP3S, AT5G53440, SNOR37-2, CBR, AACT1, AT3G04830, AT4G33905, PGLCT, GRP19, AT1G53010, emb2386, AT4G03150, MRPL11,
RPA70C, GBF2, AT2G40350, AT3G17940, AT5G43540, AT1G15830, RPF3, AT5G64910, AT5G47590, TBL42, NPG1, SUO, AT3G01860, SAD2, AT5G01880, AT2G03300, APR3, AT4G24530, AT1G53660, AT3G09010, CKS, AT2G23067, CRK36, ABCB28, AT4G21240,
AT1G76010, AT3G26130, AT1G73875, TAF14, NRP2, AT1G48820, CPN60A, AT1G65130, AT4G36820, AT2G10260, AT5G01030, AT3G23080, AT1G06010, ATG8B, AT3G02370, AT4G02450, AT2G46630, AT1G12050, AT1G67250, AT3G59330, AT3G04130, RPB5E, HO4, RNS3, AT3G13950,
MYB105, YUC8, AT1G02020, AT1G26680, AT5G44375, AT2G27330, APS1, AT1G12064, MAC5A, AT3G62860, NIMIN-2, AT3G24180, LHCB2.3, U60.1F, ATRER1A, AT1G72800, AT1G14310, AT4G23882, AT1G58310, AT5G67200, AT5G23180, ROT3, SRF3, AT4G28815, AT1G13160,
BAP2, UPL7, BEE2, AT5G39250, AT5G16740, AT2G41600, AT2G18240, AT4G25620, AT5G06220, AT2G22760, AT1G29120, ABC4, AT5G57567, UGE1, AT3G48390, AT1G64255, AT3G01572, KRP6, AT2G28200, AT2G27340, DEAR2, DHDPS1, AT1G77640, TRS120, AT2G35880,
AT5G66780, LHCB6, WAVH2, AT1G25550, HON4, AT1G51645, WRKY67, ECP63, AT3G47250, MYB30, DAA1, AT4G14490, AT3G51990, AT5G39730, AT3G02430, UMAMIT11, AT4G29610, AT2G33710, FKF1, AT3G06590, MGT7, ALS3, SKIP5, ALDH2C4, AT2G18190,
STR18, AT1G18335, AT3G18815, HGO, ARR9, GSTU25, AT1G08670, AT3G05770, AT5G66770, HDA9, AT5G66470, AT3G54190, CRT1a, ATK3, CDSP32, AT4G12830, AT1G30580, CYP705A5, AT5G01800, AT4G15020, AT3G01329, AT2G33490, AT4G22870, PFD6, CPL3,
GGT4, AT3G12130, OTLD1, UMAMIT19, NF-YA1, UBP1A, AT4G32760, PFI, LTO1, AT3G06870, WRKY62, AT3G11560, FLC, GolS6, FMO, PGR5-LIKE A, AT2G38646, B70, MRE11, AT5G39350, NAC014, TRM17, AT5G41050, PUM18, UMAMIT3,
AT1G65250, AT3G20690, AT5G15120, KICP-02, MYB43, LURP1, ARGOS, AT3G12460, ENDO5, ACDO1, AT1G47330, AT1G20490, AT2G46520, UNE11, AT5G42510, AT2G02610, AT5G41890, AT4G29850, AT2G31740, AT2G22880, AT5G02090, AT1G10150, TOC1, ACA5, ERF15,
AT3G16560, AT2G15320, TTL4, GATA15, AT3G61960, AT3G14880, CALS1, ROPGEF7, SSP5, DJ1B, AT1G65240, AT1G69170, ATAF1, AT2G22180, AT5G09560, AT3G50690, AT5G42570, WAKL4, AT2G21760, AT4G10940, AT1G32172, AT3G49140, AT5G19390, AT3G62780, AT3G07730,
AT5G49560, AT5G44440, CIPK12, CPK15, AT2G19410, EBF1, AT4G16447, STV1, MIR405a, AT1G68300, AT5G35526, AT3G47370, PMEPCRA, ATZW10, AT2G43480, PIN5, SPPL2, AT5G51110, NF-YB11, AT2G41610, AT5G07600, AT1G73210, HDG12, WRKY70, AT5G60710,
AT3G22440, AT5G26070, AT3G46020, AT1G56270, AT3G29230, CRK2, AT2G46360, AT3G48240, RKP, CIPK16, AT4G36790, AAE16, AT1G64130, AT5G64170, AT2G18520, BAK1, EXLA2, AT4G12370, PYRB, AT4G03610, AT4G30260, IQD22, AT2G23200, AT2G23790, AT4G35980,
AT5G44410, AT3G07760, AT1G62070, CIB22, AT1G03810, AT5G03010, AT2G25310, EMB2771, MNS2, AT3G11800, LBD18, TRY, AT3G22770, PC1, AT5G13900, AT3G21600, AT4G09750, AT5G49860, AT5G62770, AT4G26240, HYR1, AT3G55690, GS1, AT4G13030, AT4G36600,
4CL2, AT1G25375, AT2G32905, GIP1, DER1, AT1G24580, AT5G45630, CLT1, SNX2b, scpl1, CEJ1, AT4G14272, AT5G54370, AT1G11880, AT3G01570, MIR172b, PUB9, AT1G75730, AT4G33560, PDIL2-2, NTL8, NAC012, HCF152, AT3G26050, AT1G09660,
AT2G34355, INDH, AT5G67410, AT5G39970, ABCI19, UBC32, AT4G18205, AT5G35695, PCAP1, AT2G41945, AT1G20970, AT3G06070, AT3G14067, AT1G18773, TAR1, AT4G11990, SWEET9, ATG2, FLP1, GTL1, AT4G34630, MEE18, TK1a, UVR3, MYB3R-3,
AT2G04900, AT5G44569, RANBP1, AT2G44304, ELF4-L4, AT1G01225, AT5G40670, AT2G06500, AT4G34690, DJ1A, AT3G48237, LOG5, AT5G49555, SESA3, AT5G65260, AT1G68526, AT3G27400, SHL1, DOF4.7, AT1G76020, TCP15, AT5G17000, RDR1, TGG1, AT1G64120,
CPD, GSTU22, AT3G02335, RIBA3, NAC047, GAMMA-H2AX, AT5G05330, CYP89A6, AT4G38401, AT2G42750, bZIP52, ACD2, PPC1, AT5G15220, TSO1, MYB22, AT1G77220, AT4G29905, AT4G16140, UMAMIT36, AT2G31690, EX1, WRKY75, NF-YC9, P5CS1,
GSTU7, FZL, ADR1-L3, HPR, MIR390a, OPR1, AT3G07540, SWI2, CDF2, BBX27, AT3G05080, PP2-A13, AT5G38460, AT4G01130, AT5G04270, AT5G45180, AT3G59765, FRL2, ATSYTF, MEE15, AT5G57655, AT5G59990, AT2G39400, ARI11, CAF1b,
AT1G23700, AT2G46300, AT5G01070, PI4K GAMMA 7, CYP71B24, AT1G26090, TPR6, FUT4, ITPK1, MCCA, AT5G50370, MT1B, AT1G72820, BPC3, AT4G37895, AT2G20250, AT5G24490, HAI1, AT2G35840, AT1G18270, AT5G04730, UMAMIT10, PP5.2, TPR2, AT5G01542,
CPK5, AT1G16790, AT5G15500, AT1G77810, NAGK, AT2G01630, QRT2, NAC042, AT5G59740, AT5G64552, AT3G23700, RPS15AD, DREB2C, AT5G54980, HUA2, AT1G63880, WR3, NAC004, SMB, AT5G63300, MAP70-2, AT1G63240, CBF4, AT2G24440, GRP2,
SIP1, AT1G05785, PRL, TAS1B, AT3G59940, GEA6, AT5G39770, ATATH8, NADK1, AT5G11870, AT1G67875, PTAC12, AT1G51540, AT4G11190, PDR2, AT2G46290, AT5G45690, ABCI17, GPX6, AT5G10980, PEX12, AT5G52750, TRX-M4, AT2G18876, AT5G40945,
AT3G45530, ZYP1b, AT3G59580, TBL9, AT3G11530, AT4G14500, SRG3, AT3G01170, GRI, EDA31, MYB61, MGH3, AT3G02420, AT5G39450, AT2G36300, AT5G64490, AT4G10500, AT5G14980, CYP86C4, LYK4, AT4G36550, AT3G53402, AT1G09920, CYP712A1, NCBP,
AT1G58265, RAD9, AT4G23530, BBD1, AT3G50650, AT1G04700, MIR158a, LHB1B2, AT2G46995, AT2G29800, AT5G62620, SQS1, AT1G31790, AT5G15510, AT3G21460, CYP71A13, SIB2, AT5G26060, AT5G07860, SETH1, AT5G55950, EXT3, AT1G78230, AT5G38500, AT5G64180,
HAC2

Family: bZIP
GEO sample: GSM1925805
